Organism: Danio rerio
Source: Gene Ontology annotations
Aspect: biological process
Evidence codes: IEA electronic annotation

Genes annotated directly: involved in, IEA (4):
- add1 (adducin 1 (alpha))
- ccn1 (cellular communication network factor 1)
- rreb1b (ras responsive element binding protein 1b)
- rreb1a (ras responsive element binding protein 1a)

Further genes annotated to more specific terms (195):
clstn2b opa1 npas4l tfec l1cama carm1 ins l1camb tapt1b gdf10a h2az2a aamdc gata3 aplnrb tek brinp3b tal1 plxnb3 mief1 rack1 stab2 kdr tncb ephb3a gata2a
wnt5b yme1l1a il1b utp15 tenm4 slitrk5b neurog1 rapgef3 fxr1 mxra5a ccn1l2 bloc1s2 znf16l jag2a si:zfos-741a10.3 crebl2 metrnla ezh2 fgf1a elmo1 nsmfb neurl1aa eys swap70b dlx1a
mief2 zar1 supt5h vcana gdpd5a runx1 jupa alk mylka atraid kmt5b pacsin1a mul3 fgfr1b dhrs12la sirt1 rbm24a slitrk1 neurl1ab clstn2a notch2 kdrl sox5 neurod6a mapk14a
yme1l1b znf335 kdm1a impact hdac1 vegfaa csf3a cntf thrab hoxc9a metrn ttn.1 sec14l8 gdnfa gper1 mffb apela cpt1b itgb1a stat5a shtn1 lhx1a mturn mapk14b slitrk6
lrrc4ba emilin2a pacsin1b rbm24b fgf19 mffa srpx2 plcd4a plxnb1a ripor2 spast pgam5 nr5a2 alx1 bcl6aa gdpd5b pithd1 obscna mtor hhex si:ch211-204c21.1 tmem64 oxtra ccm2 caprin2
dab2 stat3 myod1 egfl6 tnfrsf1b brd4 emilin2b elavl1a llph jag1a plxnc1 ambra1a slitrk3b myd88 ascl1a lef1 ptger3 clstn1 lrrc4bb scube3 numbl si:ch211-167j9.5 si:ch211-194k22.8 olfm1a chodl
notch1a notch1b clcf1 slitrk4 clstn3 obsl1b tp53bp1 csf1ra ddx46 ascl1b ambra1b slitrk2 fgf8a alcama atp6v1h myf6 loxl2b zc4h2 zgc:110006 atoh7 dscamb per1b brinp2 cactin nudt21
loxl2a mtdhb thraa tlr4bb neurod4 chd7 lbx2 ppp1r13l sox9a smad2 clec11a fgfr1a atp11a cdh2 bmp7b fstl1a dlx2a aplnra fgf3 runx2b

GO term: positive regulation of developmental process
Any process that activates or increases the rate or extent of development, the biological process whose specific outcome is the progression of an organism over time from an initial condition (e.g. a zygote, or a young adult) to a later condition (e.g. a multicellular animal or an aged adult).
Identifier: GO:0051094
Synonyms: up regulation of developmental process; up-regulation of developmental process; upregulation of developmental process
Parent terms: is a positive regulation of biological process; is a regulation of developmental process
Regulates: positively regulates developmental process
Child terms with annotated genes: positive regulation of mitochondrial fusion (3); positive regulation of embryonic development (5); positive regulation of cell differentiation (124); positive regulation of isotype switching (2); positive regulation of muscle organ development (3); positive regulation of developmental growth (12); positive regulation of nervous system development (52); positive regulation of dendritic spine development (3); positive regulation of cartilage development (5); positive regulation of biomineral tissue development (2); positive regulation of neuron projection regeneration (3); positive regulation of mitochondrial fission (6); positive regulation of animal organ morphogenesis (1); positive regulation of dendrite development (2); positive regulation of trophoblast cell migration (1); positive regulation of lymphangiogenesis (2); positive regulation of muscle tissue development (2); positive regulation of retina development in camera-type eye (3); positive regulation of bone development (1); positive regulation of vasculature development (23); positive regulation of adipose tissue development (1); positive regulation of morphogenesis of an epithelium (6); positive regulation of anterior head development (1)
